nitrite reductase [NAD(P)H] activity
Aspergillus nidulans FGSC A4, Gene Ontology annotations

Catalysis of the reaction: NH4+ + 3 NAD(P)+ + 2 H2O = nitrite + 3 NAD(P)H + 5 H+.

Identifier: GO:0008942
Parent terms: is a oxidoreductase activity, acting on other nitrogenous compounds as donors, with NAD or NADP as acceptor; is a nitrite reductase activity
Child terms with annotated genes: nitrite reductase (NADPH) activity (1); nitrite reductase (NADH) activity (1)
Aspect: molecular function
Evidence codes: IEA electronic annotation

Genes annotated directly (2):
- niiA (nitrite reductase niiA): enables, IEA
- ANIA_10493 (uncharacterized protein): enables, IEA
